C17orf78 (Homo sapiens): relations recorded in MSigDB transcription factor motif sets

C17orf78 has its expression controlled by ETS2; FOXL1.